Relations of Homo sapiens IGFLR1 in MSigDB transcription factor motif sets, through Pathway Commons

IGFLR1 has its expression controlled by ATF1; GATA3; PAX4.